HP_REDUCED_BRAIN_N_ACETYL_ASPARTATE_LEVEL_BY_MRS
Homo sapiens, MSigDB 2026.2.Hs, Human Phenotype Ontology

Reduced brain N-acetyl aspartate level by MRS. A decrease in the level of N-acetyl aspartate in the brain identified by magnetic resonance spectroscopy (MRS). [HPO_CONTRIBUTOR:UToronto_htrang]

Exact source: HP:0012708

Members (19):
- ASPNAT (aspartate N-acetyltransferase)
- ATAD3A (ATPase family AAA domain containing 3A)
- CACNA1G (calcium voltage-gated channel subunit alpha1 G)
- DNM1L (dynamin 1L)
- FBXO28 (F-box protein 28)
- GALC (galactosylceramidase)
- GCSH (glycine cleavage system protein H)
- GFM2 (GTP dependent ribosome recycling factor mitochondrial GFM2)
- GRM7 (glutamate metabotropic receptor 7)
- NDUFB7 (NADH:ubiquinone oxidoreductase subunit B7)
- NFU1 (NFU1 iron-sulfur cluster scaffold)
- NGLY1 (N-glycanase 1)
- PPP2R5C (protein phosphatase 2 regulatory subunit B'gamma)
- PSAP (prosaposin)
- SDHAF1 (succinate dehydrogenase complex assembly factor 1)
- SDHD (succinate dehydrogenase complex subunit D)
- SLC25A12 (solute carrier family 25 member 12)
- SV2A (synaptic vesicle glycoprotein 2A)
- TBCK (TBC1 domain containing kinase)
